Organism: Mus musculus
Source: Gene Ontology annotations
Aspect: biological process
Evidence codes: IMP mutant phenotype

Genes annotated directly (1):
- Mrgpra3 (MAS-related GPR, member A3): involved in, IMP PMID:20004959

Further genes annotated to more specific terms (1):
Tlr9

GO term: response to chloroquine
Any process that results in a change in state or activity of a cell or an organism (in terms of movement, secretion, enzyme production, gene expression, etc.) as a result of a chloroquine stimulus.
Identifier: GO:1902349
Parent terms: is a response to nitrogen compound
Child terms with annotated genes: cellular response to chloroquine (1)
